GO term: primitive streak formation
Species: Sus scrofa
Database: Gene Ontology annotations
Description: The developmental process pertaining to the initial formation of the primitive streak from unspecified parts. The primitive streak is a ridge of cells running along the midline of the embryo where the mesoderm ingresses. It defines the anterior-posterior axis.
Identifier: GO:0090009
Parent terms: is a anatomical structure formation involved in morphogenesis; part of gastrulation with mouth forming second; part of anterior/posterior axis specification
Aspect: biological process
Evidence codes: IEA electronic annotation

Genes annotated directly (2):
- LHX1 (LIM homeobox 1): involved in, IEA
- PRICKLE1 (prickle planar cell polarity protein 1): involved in, IEA
